Organism: Mus musculus
Source: Mouse Genome Informatics, Mammalian Phenotype annotations of single-gene genotypes

Genes whose perturbation gives this phenotype (7):
- Stat2 (signal transducer and activator of transcription 2): Stat2<tm1.1(STAT2)Diam>/Stat2<tm1.1(STAT2)Diam> PMID:29746837
- Sarm1 (sterile alpha and HEAT/Armadillo motif containing 1): Sarm1<tm1.1Diam>/Sarm1<tm1.1Diam> PMID:19587044
- Mavs (mitochondrial antiviral signaling protein): Mavs<tm1Aki>/Mavs<tm1Aki> PMID:20140199
- Cgas (cyclic GMP-AMP synthase): Cgas<tm1d(EUCOMM)Hmgu>/Cgas<tm1d(EUCOMM)Hmgu> PMID:24284630
- Il34 (interleukin 34): Il34<tm1b(EUCOMM)Wtsi>/Il34<tm1b(EUCOMM)Wtsi> PMID:22729249
- Selenok (selenoprotein K): Selenok<tm1.2Itl>/Selenok<tm1.2Itl> PMID:21220695
- Dhx58 (DExH-box helicase 58): Dhx58<tm1Itl>/Dhx58<tm1Itl> PMID:22841161

Further genes annotated to more specific terms (1):
Rigi

Phenotype: increased susceptibility to Flaviviridae infection
increase in the likelihood that an organism will develop ill effects from infection with a Flaviviridae virus or from components of or toxins produced by a Flaviviridae virus
Identifier: MP:0020943
Parent terms: is a increased susceptibility to Riboviria infection; is a abnormal susceptibility to Flaviviridae infection
Child terms with annotated genes: increased susceptibility to Flaviviridae infection induced morbidity/mortality (8)
